Disease: autosomal recessive intellectual developmental disorder 61
Species: Danio rerio
Database: Alliance of Genome Resources disease annotations
Description: An autosomal recessive intellectual developmental disorder that has material basis in homozygous mutation in the RUN and SH3 domain containing 2 gene (RUSC2) on chromosome 9p13.
Identifier: DOID:0080239
Synonyms: Alwadei syndrome; autosomal recessive mental retardation 61; INTELLECTUAL DISABILITY, AUTOSOMAL RECESSIVE 61; MRT61
Parent terms: is a autosomal recessive intellectual developmental disorder
Evidence codes: IEA electronic annotation

Associated genes (1):
- rusc2 (RUN and SH3 domain containing 2): implicated via orthology, IEA based on RUSC2 (Hsa)
